# Lymph node neoplasm

Organism: Homo sapiens
Source: Enrichr library Rare Diseases AutoRIF ARCHS4 Predictions
Set type: genes associated with a disease
Resource: https://amp.pharm.mssm.edu/geneshot/

Genes (200):
ABCD1, TMEM259, SIRPA, ZNF710, SDF4, ELL, PIM3, MYH9, GAA, RELB, PLEKHO2, XAB2, NFKB1, KHSRP, EPOP, GRINA, CAPZB, SBNO2, ZC3H12A, FAM120A, PFKFB3, TAOK2, BLTP2, CHPF2, TNIP1,
HNRNPUL1, GAK, BCL3, CLUH, SLC4A2, DLST, DCAF15, SMG5, AKT1, SART1, ISY1-RAB43, SRC, TNFRSF14, TRIM25, TFE3, PRRC2A, NINJ1, PPIF, ERF, TRAPPC10, IL1RN, INTS1, TMBIM1, WDR81, MGAT1,
GPR84, MYO1E, AP1B1, GCN1, PPARD, CH507-9B2.1, KDM5C, PCNX3, UNC93B1, GANAB, UBE2Z, NIPAL4, ABCC1, FURIN, SPHK1, SEC61A1, NOP9, PLEKHM2, LILRB4, SCAF1, GATAD2A, NUCB1, MMP14, UPF1, MOGS,
DUSP5, CD40, PTPN1, NCOR2, RAB35, CARM1, ZDHHC5, TLN1, RAB7B, SEPTIN9, NACC1, ARHGEF2, SLC2A6, SEC16A, MAPKAPK2, IL27, FCGRT, OGFR, ARHGAP31, CREG1, APH1A, CD274, ATP13A3, TRAF3, FLII,
MAFG, GNB2, GRAMD1A, DHX58, CCR5, SNX9, CMTR1, CCAR2, PSAP, ARHGEF11, RNF19B, PNPLA6, INSIG1, SLC15A3, METRNL, SQOR, TNFAIP2, CLCN7, PPP6R1, CTSB, HELZ2, TOM1, HTT, HNRNPL, PLXND1,
NECTIN2, SZRD1, FOSL2, GRN, HIRA, ANKRD52, B4GALT5, ANAPC2, PACSIN2, IER3, SPSB1, MYO9B, MMP19, TMEM63B, SOCS3, KLF16, EMILIN2, CCDC71, DOT1L, CTSZ, RAPGEF1, AMPD3, TICAM1, U2AF2, TBC1D2B,
C1QC, ZNF865, PIK3R5, ICAM1, RIPK1, TTYH3, WDR1, PLCB3, SOCS1, PI4K2B, VAC14, REXO1, USP12, LAMP1, MAN2B1, EHD4, NFKB2, PLAUR, PTBP1, LILRB2, SLAMF7, CHMP4B, SUPT6H, ATXN2L, SIGLEC1,
TRAF1, CD68, TRIP10, ABTB2, EHBP1L1, ADORA2A, EIF4G1, RAB5C, ELF4, USF2, CEBPB, PHRF1, MSC, TNFRSF1B, GNAI2, EHD1, DNM2, TMEM127, CTSD, PI4K2A, FBRS, NFKBIE, DHX38, KHNYN, VASP
